microRNA set: CENP-A containing nucleosome (GO:0043505)
Species: Homo sapiens
Database: miEAA, GO Annotations indirect mature

microRNAs (203):
hsa-let-7a-5p hsa-miR-100-5p hsa-miR-106a-5p hsa-miR-106b-5p hsa-miR-1224-5p hsa-miR-1226-3p hsa-miR-1228-3p hsa-miR-1228-5p hsa-miR-1229-3p hsa-miR-1276 hsa-miR-1281 hsa-miR-1283 hsa-miR-1289 hsa-miR-129-5p hsa-miR-1291 hsa-miR-1293 hsa-miR-1304-5p hsa-miR-138-5p hsa-miR-142-3p hsa-miR-146a-3p hsa-miR-150-5p hsa-miR-16-5p hsa-miR-17-5p hsa-miR-181b-5p hsa-miR-186-3p
hsa-miR-186-5p hsa-miR-187-3p hsa-miR-18b-3p hsa-miR-1915-3p hsa-miR-192-5p hsa-miR-196a-5p hsa-miR-1976 hsa-miR-19a-3p hsa-miR-19b-3p hsa-miR-203b-5p hsa-miR-204-3p hsa-miR-204-5p hsa-miR-20a-5p hsa-miR-20b-5p hsa-miR-212-5p hsa-miR-215-5p hsa-miR-221-3p hsa-miR-222-3p hsa-miR-23b-3p hsa-miR-24-3p hsa-miR-26a-5p hsa-miR-26b-5p hsa-miR-29b-2-5p hsa-miR-302a-3p hsa-miR-302b-3p
hsa-miR-302c-3p hsa-miR-302d-3p hsa-miR-302e hsa-miR-31-5p hsa-miR-3122 hsa-miR-3150b-3p hsa-miR-3153 hsa-miR-3176 hsa-miR-3190-5p hsa-miR-3192-5p hsa-miR-3198 hsa-miR-320a-3p hsa-miR-320b hsa-miR-328-3p hsa-miR-331-3p hsa-miR-335-5p hsa-miR-338-3p hsa-miR-339-5p hsa-miR-342-3p hsa-miR-345-3p hsa-miR-34a-5p hsa-miR-363-5p hsa-miR-3646 hsa-miR-365a-5p hsa-miR-3661
hsa-miR-3662 hsa-miR-3691-3p hsa-miR-372-3p hsa-miR-373-3p hsa-miR-376c-3p hsa-miR-380-5p hsa-miR-3913-5p hsa-miR-3915 hsa-miR-3922-3p hsa-miR-3926 hsa-miR-411-5p hsa-miR-421 hsa-miR-425-3p hsa-miR-4267 hsa-miR-4279 hsa-miR-4284 hsa-miR-4294 hsa-miR-4304 hsa-miR-4309 hsa-miR-4312 hsa-miR-4314 hsa-miR-432-5p hsa-miR-4421 hsa-miR-4435 hsa-miR-4483
hsa-miR-450a-1-3p hsa-miR-450b-3p hsa-miR-4512 hsa-miR-4530 hsa-miR-4646-5p hsa-miR-4663 hsa-miR-4668-5p hsa-miR-4684-5p hsa-miR-4689 hsa-miR-4708-5p hsa-miR-4713-3p hsa-miR-4714-3p hsa-miR-4719 hsa-miR-4722-3p hsa-miR-4726-3p hsa-miR-4728-3p hsa-miR-4731-5p hsa-miR-4747-5p hsa-miR-4755-3p hsa-miR-4757-5p hsa-miR-4766-5p hsa-miR-4784 hsa-miR-4796-3p hsa-miR-484 hsa-miR-498-5p
hsa-miR-505-3p hsa-miR-5089-5p hsa-miR-512-3p hsa-miR-5196-5p hsa-miR-519d-3p hsa-miR-520a-3p hsa-miR-520b-3p hsa-miR-520c-3p hsa-miR-520d-3p hsa-miR-520e-3p hsa-miR-520g-3p hsa-miR-520h hsa-miR-526b-3p hsa-miR-548s hsa-miR-5589-5p hsa-miR-562 hsa-miR-563 hsa-miR-5692a hsa-miR-5693 hsa-miR-5695 hsa-miR-5697 hsa-miR-5699-3p hsa-miR-589-5p hsa-miR-593-3p hsa-miR-598-3p
hsa-miR-6075 hsa-miR-610 hsa-miR-615-3p hsa-miR-619-5p hsa-miR-638 hsa-miR-6504-3p hsa-miR-6506-5p hsa-miR-6507-3p hsa-miR-6513-5p hsa-miR-652-3p hsa-miR-659-3p hsa-miR-6718-5p hsa-miR-6727-3p hsa-miR-6728-5p hsa-miR-6732-3p hsa-miR-6733-5p hsa-miR-6739-5p hsa-miR-6744-3p hsa-miR-6745 hsa-miR-6747-3p hsa-miR-6748-5p hsa-miR-6750-3p hsa-miR-6756-5p hsa-miR-6764-5p hsa-miR-6766-5p
hsa-miR-6769a-5p hsa-miR-6769b-5p hsa-miR-6775-3p hsa-miR-6778-3p hsa-miR-6813-3p hsa-miR-6822-3p hsa-miR-6840-3p hsa-miR-6849-3p hsa-miR-6858-5p hsa-miR-6878-3p hsa-miR-6895-3p hsa-miR-7160-5p hsa-miR-760 hsa-miR-769-3p hsa-miR-769-5p hsa-miR-7976 hsa-miR-8055 hsa-miR-8057 hsa-miR-8077 hsa-miR-874-3p hsa-miR-887-5p hsa-miR-9-5p hsa-miR-92a-3p hsa-miR-92b-3p hsa-miR-93-5p
hsa-miR-935 hsa-miR-940 hsa-miR-98-5p
